# regulation of axon guidance (GO:1902667)

Organism: Drosophila melanogaster
Source: FlyEnrichr library GO Biological Process GeneRIF
Set type: genes linked to the term through PubMed papers that mention both

Genes (23):
- N (Notch)
- hop (hopscotch)
- robo1 (roundabout 1)
- sli (slit)
- ena (enabled)
- Nrg (Neuroglian)
- Eph (Eph receptor tyrosine kinase)
- net (net)
- Mp (Multiplexin)
- PlexA (Plexin A)
- fra (frazzled)
- robo3 (roundabout 3)
- Rap1 (Rap1 GTPase)
- comm (commissureless)
- Abl (Abl tyrosine kinase)
- Ptp69D (Protein tyrosine phosphatase 69D)
- Apc2 (Adenomatous polyposis coli 2)
- beat-Ia (beaten path Ia)
- brat (brain tumor)
- Sidpn (similar to Deadpan)
- Rac1 (Rac1)
- shg (shotgun)
- eya (eyes absent)
